Transcription factor: MXD4 (MAX dimerization protein 4)
Species: Homo sapiens
Database: ChEA3 tissue library, cervix
Content: genes co-expressed with the factor in samples of this tissue

Co-expressed genes (300):
UBXN6, GUK1, MEF2D, NHERF2, NCDN, CTDSP1, SNRNP70, MIB2, SQSTM1, IP6K1, TSSK5P, PDLIM7, PEX6, CIC, MGAT4B, PTOV1, CCDC188, SAMD11, FBXW5, PPP1R12C, SLC39A13, TMEM132A, ACAP3, ZNF787, TUSC1,
MLLT1, NT5DC2, CSNK1G2, DVL1, TSC2, HCFC1, MPND, FBRS, PIP5K1C, SCX, PGAP6, SBF1, EGLN2, TRAF7, ZNF503, IRF2BP1, TADA3, TPGS1, RP11-927P21.7, CORO1B, CRTC1, BAX, FAM89B, DVL2, ZNF703,
RAB11FIP3, TRIP6, ATG9A, STRN4, MVD, PTMS, TKT, CCDC154, LSS, HDAC7, UBALD1, SSBP4, ZBTB47, C17orf100, MBD3, TMEM115, LMF2, SLC75A1, ESPNL, GTPBP6, KIF26A, CAVIN3, GJC2, HDAC5, SLC4A2,
GPSM1, IER5L, PCYT2, NAPA, FBXL19, ZBTB4, BEGAIN, RABL6, SCARA3, SCAF1, TMEM240, RNPEPL1, PSKH1, NSMF, DAPK3, CTBP1, FURIN, NACC2, CAPN15, HSF1, MAML1, TBX15, SLC2A4RG, G6PD, TAB1,
PLD3, LMNA, AKT1S1, NFIC, ABCD1, NELFB, ZMIZ2, CXXC5, DYRK1B, RP11-434D2.10, SPSB3, TRABD, SDF4, EMP3, STK11IP, TCAP, CLCN7, GPR137, KHSRP, PTX4, ABL1, FKBP8, PPP6R2, PFKL, TOR4A,
CCDC61, RHBDF1, RPUSD1, IRS2, ZBTB7B, CEP131, NUCB1, CD151, H1-10, ANAPC2, BRAT1, ZNF428, BIN1, LAG3, ABHD17A, GPC1, THRA, ZNF865, RTL6, GNG13, AMH, SOX12, HYAL3, ZNF598, INO80E,
RAI1, ZNF628, WBP1, INAFM1, TCF3, PHF1, UBE2J2, SLC52A2, GZMM, SLC25A10, RBM15B, MFAP2, FOXO4, ERF, MAF1, PRR12, PNKP, JUND, RHOT2, CELSR3, ABHD8, STK25, EPHB4, CYBA, SHARPIN,
PCBP4, SPHK2, LRCH4, TSC22D4, LRFN4, DAZAP1, TEAD2, SSBP3, SGSM3, MTCH1, PCGF2, RETREG2, SLC38A10, ATP13A2, ANKRD9, MAPK7, MZT2B, AP5Z1, WHRN, TSPO, CDKN2C, BCAR1, MAP3K3, TSPAN4, AP2A1,
VEGFB, DCAF15, MEPCE, ARMCX2, NHERF1, B4GALT2, MMP17, PKN3, CDR2L, RNF40, ADAMTS10, ECE1, MRTFA, PNPLA2, ADGRL2, AGAP3, GALNS, PACSIN3, ZMYND19, TBL3, ZC3H7B, SLC10A3, ZNF687, GGT7, MED25,
CTDSP2, GLIS2, SIPA1, NR2F6, CCAR2, RAVER1, DPP7, AL138706.1, DDX39A, FLYWCH1, FLOT2, MLST8, RP11-45M22.4, RANBP3, MAP2K7, HYAL2, COL3A1, RP11-561C5.4, U2AF2, DMPK, ZNF837, MPG, PITX2, WDR18, SREBF2,
GNA11, NCLN, PITPNM1, CCR10, PHETA2, VGLL4, PIK3R2, PDF, ROBO2, PTPN23, BBC3, GNB2, BAG6, DBN1, SHISAL1, PLPPR2, ZNF524, TMUB1, DLX5, ZYX, POLD1, SCRIB, MVK, SEPTIN9, PLEKHM2,
RP1-290F12.3, MAPKAPK2, TPM2, MRC2, COL4A4, ATXN7L3, GNAI2, TAOK2, ENDOG, PPP5C, PRRC2A, CDC34, PDE4A, RAB11B, MAP3K10, FGFRL1, PTBP1, FAM133A, BMF, TTLL12, MEGF8, ST6GALNAC4, USP19, TRADD, THAP8
